GO term: biological process involved in interspecies interaction between organisms
Species: Candida albicans SC5314
Database: Gene Ontology annotations
Description: Any process evolved to enable an interaction with an organism of a different species.
Identifier: GO:0044419
Synonyms: interaction with another species; interspecies interaction; interspecies interaction between organisms; interspecies interaction with other organisms
Parent terms: is a biological_process
Child terms with annotated genes: modulation of process of another organism (42); formation of structure involved in a symbiotic process (18); biological process involved in symbiotic interaction (145); response to other organism (36); disruption of anatomical structure in another organism (5)
Aspect: biological process
Evidence codes: IDA direct assay; IGI genetic interaction; IMP mutant phenotype

Genes annotated directly (261):
- NRG1: acts upstream of or within, IMP PMID:19666778; IMP PMID:14555488; IMP PMID:11532939; IMP PMID:11532938; 1 more
- CFL11: acts upstream of or within, IMP PMID:29194441
- HMS1: acts upstream of or within, IMP PMID:23526879
- MNN2: acts upstream of or within, IMP PMID:16467465
- SRR1: acts upstream of or within, IMP PMID:21841121
- WH11: acts upstream of or within, IMP PMID:9353021
- PDE1: acts upstream of or within, IGI with CGD:CAL0006104 PMID:17614954
- SUN41: acts upstream of or within, IMP PMID:17873081
- SOD1: acts upstream of or within, IMP PMID:12427960
- TFP1: acts upstream of or within, IMP PMID:25220074
- CDC24: acts upstream of or within, IMP PMID:12582118
- TPS1: acts upstream of or within, IMP PMID:9683476
- NMT1: acts upstream of or within, IMP PMID:7565086
- DUR1,2: acts upstream of or within, IMP PMID:19188358
- CNH1: acts upstream of or within, IMP PMID:10832630
- BUD2: acts upstream of or within, IMP PMID:18281602
- CHS1: acts upstream of or within, IMP PMID:11251855
- OBPALPHA: acts upstream of or within, IMP PMID:22253594
- PST2: acts upstream of or within, IGI with CGD:CAL0000197194, CGD:CAL0000180388, CGD:CAL0000193139 PMID:26325183
- RIM101: acts upstream of or within, IMP PMID:10992507; IMP PMID:12524333; IMP PMID:16040970; IMP PMID:19666778; 2 more
- CYR1 (adenylate cyclase): acts upstream of or within, IMP PMID:11694594; IMP PMID:12381467
- GCN5: acts upstream of or within, IMP PMID:25656079
- BNI1: acts upstream of or within, IMP PMID:15914538
- CLA4: acts upstream of or within, IMP PMID:9259554; IMP PMID:12381467
- PHO100: acts upstream of or within, IMP PMID:19151328
- NAG6: acts upstream of or within, IMP PMID:12076781
- VPS15: acts upstream of or within, IMP PMID:24363364
- GLN3: acts upstream of or within, IMP PMID:17950010
- AGE3: acts upstream of or within, IMP PMID:20140196
- SNF2: acts upstream of or within, IMP PMID:16647065
- CAT1: acts upstream of or within, IMP PMID:12906099; IMP PMID:9573075
- RAS1: acts upstream of or within, IMP PMID:11722734; IMP PMID:12381467
- NOT5 (CCR4-NOT core subunit): acts upstream of or within, IMP PMID:12787355; IMP PMID:14500538
- VPS34: acts upstream of or within, IMP PMID:11065354; IMP PMID:15632428
- SAP3: acts upstream of or within, IMP PMID:9284116; IMP PMID:9841840; IMP PMID:10540295
- PST3: acts upstream of or within, IGI with CGD:CAL0000176544, CGD:CAL0000193139, CGD:CAL0000197194 PMID:26325183
- SCH9 (serine/threonine protein kinase): acts upstream of or within, IMP PMID:20345900
- PST1: acts upstream of or within, IGI with CGD:CAL0000176544, CGD:CAL0000193139, CGD:CAL0000180388 PMID:26325183
- SPA2: acts upstream of or within, IMP PMID:12940995
- ALS1: acts upstream of or within, IMP PMID:15042589; IMP PMID:15256583; IMP PMID:11967069
- SLD1: acts upstream of or within, IMP PMID:20543849
- SET1: acts upstream of or within, IMP PMID:16629671
- SSN6: acts upstream of or within, IMP PMID:12581357
- DSE1 (Dse1p): acts upstream of or within, IMP PMID:21760783
- RIM8: acts upstream of or within, IMP PMID:10992507; IMP PMID:20375342
- TPK2: acts upstream of or within, IMP PMID:15760450
- SAC6: acts upstream of or within, IMP PMID:27275845
- RIM13: acts upstream of or within, IMP PMID:20375342; IMP PMID:17251477
- NAG4: acts upstream of or within, IMP PMID:12076781
- MCU1: acts upstream of or within, IMP PMID:25626172
- PGA26: acts upstream of or within, IMP PMID:21439008
- CDC42: acts upstream of or within, IMP PMID:12582118
- ZCF6 (Zcf6p): acts upstream of or within, IMP PMID:25999923
- MTLALPHA2: acts upstream of or within, IDA PMID:15695357; IMP PMID:15695357; IMP PMID:17555440
- CST20: acts upstream of or within, IMP PMID:8917571
- SAP190: acts upstream of or within, IMP PMID:31921090
- MDR1: acts upstream of or within, IMP PMID:7591094
- FLO8: acts upstream of or within, IMP PMID:19666778; IMP PMID:16267276; IMP PMID:20223293
- RHR2: acts upstream of or within, IMP PMID:26213976
- ERG24: acts upstream of or within, IMP PMID:11897574
- UBI4: acts upstream of or within, IMP PMID:21269335
- HET1: acts upstream of or within, IMP PMID:20543849
- SAP7: acts upstream of or within, IMP PMID:16177393
- PHR2: acts upstream of or within, IMP PMID:9632601
- MTS1: acts upstream of or within, IMP PMID:20543849
- TTR1: acts upstream of or within, IMP PMID:18273798
- SWE1: acts upstream of or within, IMP PMID:19778960
- NDT80: acts upstream of or within, IMP PMID:20097739; IMP PMID:22002580
- ERG3 (C-5 sterol desaturase): acts upstream of or within, IMP PMID:16127034; IMP PMID:16436713
- SOH1: acts upstream of or within, IMP PMID:22496666
- VMA7: acts upstream of or within, IMP PMID:15870472
- VPS4: acts upstream of or within, IMP PMID:18814053
- HAP43: acts upstream of or within, IMP PMID:21131439
- ACE2: acts upstream of or within, IMP PMID:15255906
- GOA1: acts upstream of or within, IMP PMID:19717740
- SLR1: acts upstream of or within, IMP PMID:23381995
- TCC1: acts upstream of or within, IMP PMID:16998076
- VPS27 (ESCRT-0 subunit protein): acts upstream of or within, IMP PMID:20581294
- PHO112: acts upstream of or within, IMP PMID:29216308
- TPS2: acts upstream of or within, IMP PMID:19231283; IMP PMID:11988502
- FDH3: acts upstream of or within, IMP PMID:26039593
- UTR2: acts upstream of or within, IMP PMID:15042589; IMP PMID:17074760
- AHR1: acts upstream of or within, IMP PMID:21299649
- RBE1: acts upstream of or within, IMP PMID:23136884
- HEM3 (hydroxymethylbilane synthase): acts upstream of or within, IMP PMID:1879944
- APS3: acts upstream of or within, IGI with CGD:CAL0000352 PMID:20870878
- ICL1: acts upstream of or within, IMP PMID:11452311
- RTG3: acts upstream of or within, IMP PMID:23526879
- RSR1: acts upstream of or within, IMP PMID:9308185; IMP PMID:12582118; IMP PMID:18281602
- DAC1: acts upstream of or within, IMP PMID:11298769
- MTLA1: acts upstream of or within, IMP PMID:17555440
- NAG1: acts upstream of or within, IMP PMID:11298769
- RVS161: acts upstream of or within, IMP PMID:19596778
- MBF1: acts upstream of or within, IMP PMID:25999923
- NIK1: acts upstream of or within, IMP PMID:11270409
- MSI3: acts upstream of or within, IMP PMID:22713118
- HSP104: acts upstream of or within, IMP PMID:22635920
- LEU2: acts upstream of or within, IMP PMID:1879944
- GAT1: acts upstream of or within, IMP PMID:14617156
- YPT72: acts upstream of or within, IMP PMID:19364843
- RCK2: acts upstream of or within, IMP PMID:20402792
- GSC1: acts upstream of or within, IMP PMID:18180350
- SPF1 (ion-transporting P-type ATPase): acts upstream of or within, IMP PMID:22745267
- TOP1 (DNA topoisomerase 1): acts upstream of or within, IMP PMID:9043115
- NOT4 (CCR4-NOT core ubiquitin-protein ligase subunit): acts upstream of or within, IMP PMID:14702416
- CRG1: acts upstream of or within, IMP PMID:24083538
- RFG1: acts upstream of or within, IMP PMID:11259598
- GNA1 (glucosamine 6-phosphate N-acetyltransferase): acts upstream of or within, IMP PMID:10878139
- BGL2: acts upstream of or within, IMP PMID:9043114
- GYP1 (Gyp1p): acts upstream of or within, IMP PMID:25326521
- RTG1: acts upstream of or within, IMP PMID:23526879
- MIT1: acts upstream of or within, IMP PMID:15347680
- NAG3: acts upstream of or within, IMP PMID:12076781
- SAP6: acts upstream of or within, IGI with CGD:CAL0006693, CGD:CAL0001377 PMID:9284116; IGI with CGD:CAL0006693, CGD:CAL0001377 PMID:10569785; IGI with CGD:CAL0006693, CGD:CAL0001377 PMID:9284117; IMP PMID:17652724
- BST1: acts upstream of or within, IMP PMID:27708385
- HSL1: acts upstream of or within, IMP PMID:15659158
- GLR1: acts upstream of or within, IMP PMID:26039593
- IRO1: acts upstream of or within, IGI with CGD:CAL0006762 PMID:11223939; IMP PMID:16237272
- SAC1: acts upstream of or within, IMP PMID:25575432
- HXK1: acts upstream of or within, IGI with CGD:CAL0005371, CGD:CAL0005372, CGD:CAL0005368 PMID:11705974; IMP PMID:11298769
- ARP2: acts upstream of or within, IMP PMID:20141603
- PHM7: acts upstream of or within, IMP PMID:29866033
- PEP7: acts upstream of or within, IMP PMID:17005990
- CDC11: acts upstream of or within, IMP PMID:12819094
- NUO1: acts upstream of or within, IMP PMID:25801605
- KER1: acts upstream of or within, IMP PMID:15289560
- FAS2: acts upstream of or within, IMP PMID:9009352; IMP PMID:8828218
- SWI1: acts upstream of or within, IMP PMID:16647065
- INT1: acts upstream of or within, IMP PMID:10444345
- CPH1: acts upstream of or within, IMP PMID:16518764; IGI with CGD:CAL0000906 PMID:12964726; IGI with CGD:CAL0000906 PMID:12576958
- PMC1: acts upstream of or within, IMP PMID:30728284
- MIG2: acts upstream of or within, IGI with CGD:CAL0000184758 PMID:31961865
- RBT1: acts upstream of or within, IMP PMID:10978273
- IRS4: acts upstream of or within, IMP PMID:16151204
- MLT1: acts upstream of or within, IMP PMID:11929516
- VPS11 (tethering complex subunit): acts upstream of or within, IMP PMID:16215175
- MNT2: acts upstream of or within, IGI with CGD:CAL0000071 PMID:15519997
- IFF4 (Iff4p): acts upstream of or within, IMP PMID:19347602
- SFL2: acts upstream of or within, IMP PMID:20023067; IMP PMID:21205158
- MP65: acts upstream of or within, IMP PMID:17217426
- MKC1: acts upstream of or within, IMP PMID:9009353; IMP PMID:16179009
- RFX2: acts upstream of or within, IMP PMID:19252121
- HGT4: acts upstream of or within, IMP PMID:17030998
- VMA2: acts upstream of or within, IMP PMID:25038082
- SAP1: acts upstream of or within, IMP PMID:9284116; IMP PMID:12761103; IMP PMID:9841840; IMP PMID:10540295; 1 more
- CHK1: acts upstream of or within, IMP PMID:10417206
- TYE7: acts upstream of or within, IMP PMID:23526879
- SRV2: acts upstream of or within, IMP PMID:11325951
- MIG1: acts upstream of or within, IGI with CGD:CAL0000190333 PMID:31961865
- MAD2: acts upstream of or within, IMP PMID:12100546
- DFG16: acts upstream of or within, IMP PMID:17367383
- GPA2: acts upstream of or within, IMP PMID:15302825
- ECE1: acts upstream of or within, IDA PMID:27027296; IMP PMID:27027296
- NCE102: acts upstream of or within, IMP PMID:24281718
- PMT6 (dolichyl-phosphate-mannose-protein mannosyltransferase): acts upstream of or within, IMP PMID:10809683
- CAALFM_C208540CA: acts upstream of or within, IMP PMID:23526879
- CSH3: acts upstream of or within, IMP PMID:14756779
- TUP1: acts upstream of or within, IMP PMID:11532938; IMP PMID:12576958
- ADE2: acts upstream of or within, IMP PMID:1879944; IMP PMID:11254618
- LYS144: acts upstream of or within, IMP PMID:23526879
- SPT3: acts upstream of or within, IMP PMID:12072450
- CMP1 (calcineurin catalytic subunit A): acts upstream of or within, IMP PMID:12933882; IMP PMID:12753189; IMP PMID:16790813
- MDS3: acts upstream of or within, IMP PMID:12524333
- PLD1: acts upstream of or within, IMP PMID:15552646; IMP PMID:11283284
- RIM20 (Rim20p): acts upstream of or within, IMP PMID:20375342
- KEM1: acts upstream of or within, IMP PMID:20223293
- SAP4: acts upstream of or within, IGI with CGD:CAL0006694, CGD:CAL0006693 PMID:9284116; IGI with CGD:CAL0006694, CGD:CAL0006693 PMID:10569785; IGI with CGD:CAL0006694, CGD:CAL0006693 PMID:9284117
- HSP90 (Hsp90 family chaperone): acts upstream of or within, IMP PMID:19327993; IMP PMID:19196973
- ALO1: acts upstream of or within, IMP PMID:11349062
- RVS167: acts upstream of or within, IMP PMID:19596778
- CNB1: acts upstream of or within, IMP PMID:12796287; IMP PMID:16923949
- RAD52: acts upstream of or within, IGI with CGD:CAL0001558 PMID:16299301; IMP PMID:16299301
- ALS2: acts upstream of or within, IMP PMID:15870470
- GCS1: acts upstream of or within, IMP PMID:20966090
- HSX11: acts upstream of or within, IMP PMID:20543849
- PEP12: acts upstream of or within, IMP PMID:20023068
- ADE5,7: acts upstream of or within, IMP PMID:17600079
- HEX1: acts upstream of or within, IMP PMID:3327914
- BRG1: acts upstream of or within, IMP PMID:22276126
- BMH1: acts upstream of or within, IMP PMID:19372164
- LIG4: acts upstream of or within, IMP PMID:11119499; IMP PMID:16299301; IGI with CGD:CAL0000064 PMID:16299301
- YVH1: acts upstream of or within, IMP PMID:16000712
- MCD4: acts upstream of or within, IMP PMID:31073667
- RTT109: acts upstream of or within, IMP PMID:20080646
- HOG1: acts upstream of or within, IMP PMID:10322006
- PTC1: acts upstream of or within, IMP PMID:18708562
- CKA2: acts upstream of or within, IMP PMID:16939537
- UME6: acts upstream of or within, IMP PMID:19054126; IMP PMID:18216277
- SET3: acts upstream of or within, IMP PMID:20485517
- KEX2: acts upstream of or within, IMP PMID:29362237; IMP PMID:12419804
- URA3: acts upstream of or within, IMP PMID:1879944; IMP PMID:15302823; IMP PMID:9784536; IMP PMID:15817775; 2 more
- YVC1: acts upstream of or within, IMP PMID:24368068
- SNF7: acts upstream of or within, IMP PMID:16299290; IMP PMID:20581294
- ASC1: acts upstream of or within, IMP PMID:21221944; IMP PMID:20929924
- YHB1: acts upstream of or within, IMP PMID:15189992
- ECM33: acts upstream of or within, IMP PMID:15470113; IMP PMID:16400176
- HWP1: acts upstream of or within, IMP PMID:10066176; IMP PMID:12011025
- PDE2: acts upstream of or within, IMP PMID:14617167; IMP PMID:17614954; IGI with CGD:CAL0000183 PMID:17614954
- CTF1: acts upstream of or within, IMP PMID:19700635
- TAF14: acts upstream of or within, IMP PMID:32320659
- SSD1: acts upstream of or within, IMP PMID:18515753
- WAL1: acts upstream of or within, IMP PMID:17139615
- PES1: acts upstream of or within, IMP PMID:19075239; IMP PMID:23104566
- CEK1: acts upstream of or within, IMP PMID:9596738; IMP PMID:9741091; IMP PMID:12381467
- VPS51 (Vps51p): acts upstream of or within, IMP PMID:24363364
- FTR1: acts upstream of or within, IMP PMID:10807578
- SAP5: acts upstream of or within, IGI with CGD:CAL0001377, CGD:CAL0006694 PMID:9284116; IGI with CGD:CAL0006694, CGD:CAL0001377 PMID:10569785; IGI with CGD:CAL0001377, CGD:CAL0006694 PMID:9284117; IMP PMID:17339363
- POP2: acts upstream of or within, IMP PMID:21299651
- MFG1: acts upstream of or within, IMP PMID:22984072
- YCP4: acts upstream of or within, IGI with CGD:CAL0000180388, CGD:CAL0000176544, CGD:CAL0000197194 PMID:26325183
- PHR1 (Phr1p): acts upstream of or within, IMP PMID:7591097; IMP PMID:9632601; IMP PMID:20375342
- CWT1 (Cwt1p): acts upstream of or within, IMP PMID:19908200
- FET34: acts upstream of or within, IMP PMID:23579686
- PMT4: acts upstream of or within, IMP PMID:15659169
- RAD23: acts upstream of or within, IMP PMID:32075883
- SSK1: acts upstream of or within, IMP PMID:10639412
- CSH1: acts upstream of or within, IMP PMID:15766793
- PLB1: acts upstream of or within, IMP PMID:9748287; IMP PMID:11535799; IMP PMID:21623950
- CDC10: acts upstream of or within, IMP PMID:12819094; IMP PMID:16858141
- SAP2: acts upstream of or within, IMP PMID:9284116; IMP PMID:12761103; IMP PMID:9841840; IMP PMID:10540295; 3 more
- NUO2: acts upstream of or within, IMP PMID:25801605
- CSP37: acts upstream of or within, IMP PMID:9244249
- BEM1: acts upstream of or within, IMP PMID:12582118
- ASH1: acts upstream of or within, IMP PMID:12446785
- CCR4: acts upstream of or within, IMP PMID:21299651
- FOX2: acts upstream of or within, IMP PMID:19700635
- LIP8: acts upstream of or within, IMP PMID:17646357
- ARV1: acts upstream of or within, IMP PMID:22142782
- HSP21: acts upstream of or within, IMP PMID:22685587
- KEX1: acts upstream of or within, IMP PMID:29362237
- SIT4 (type 2A-related serine/threonine-protein phosphatase): acts upstream of or within, IMP PMID:14731272
- PPG1: acts upstream of or within, IMP PMID:25326520
- TEC1: acts upstream of or within, IMP PMID:11069668; IMP PMID:15039365; IMP PMID:20223293
- SOD5: acts upstream of or within, IMP PMID:14617819; IMP PMID:15813733
- ADA2: acts upstream of or within, IMP PMID:19666778
- SAP155: acts upstream of or within, IMP PMID:31921090
- MNT1 (alpha-1,2-mannosyltransferase KTR1): acts upstream of or within, IMP PMID:9636208; IGI with CGD:CAL0000069 PMID:15519997
- PGA7: acts upstream of or within, IMP PMID:25275454
- EFG1: acts upstream of or within, IMP PMID:19666778; IMP PMID:15760450; IMP PMID:16518764; IMP PMID:12381467; 2 more
- OBPA: acts upstream of or within, IMP PMID:22253594
- PMT1: acts upstream of or within, IMP PMID:9694829
- BIG1: acts upstream of or within, IMP PMID:16552067
- HWP2: acts upstream of or within, IMP PMID:19616419
- CPP1: acts upstream of or within, IMP PMID:9398674; IMP PMID:12381467
- INP51: acts upstream of or within, IMP PMID:18957583
- CAS5: acts upstream of or within, IMP PMID:19463063; IMP PMID:19666778
- VPS21: acts upstream of or within, IMP PMID:19364843
- VPS28: acts upstream of or within, IMP PMID:16299290
- RHD3: acts upstream of or within, IMP PMID:20533408
- CRK1: acts upstream of or within, IMP PMID:11073971
- RBT4: acts upstream of or within, IMP PMID:10978273; IMP PMID:17525181; IMP PMID:23136884
- CHS3: acts upstream of or within, IMP PMID:7479842
- ESS1: acts upstream of or within, IMP PMID:15835905
- CHS7 (Chs7p): acts upstream of or within, IMP PMID:16079341
- IFF11: acts upstream of or within, IMP PMID:17371861
- SAM37: acts upstream of or within, IMP PMID:22286093
- GPI7: acts upstream of or within, IMP PMID:11994163
- ALS3: acts upstream of or within, IMP PMID:15256583
- AFT2: acts upstream of or within, IMP PMID:20595261
- ZCF21: acts upstream of or within, IMP PMID:26700268; IMP PMID:23526879
- HOS2: acts upstream of or within, IMP PMID:20485517; IGI with CGD:CAL0000175019 PMID:20485517

Shown not to apply (6):
- CAALFM_C208100WA (uncharacterized protein): acts upstream of or within, IMP PMID:27121326
- CAT2 (carnitine O-acetyltransferase): acts upstream of or within, IMP PMID:18281597
- FAD2 (Fad2p): acts upstream of or within, IMP PMID:16622072
- FAD3 (Fad3p): acts upstream of or within, IMP PMID:16622072
- HWP1 : acts upstream of or within, IMP PMID:15817775
- MNN4 (Mnn4p): acts upstream of or within, IMP PMID:15271989

Further genes annotated to more specific terms (81):
MRR2 ALS4 NCE103 TPI1 GPR1 MET6 YCK2 ALS6 HGC1 CAALFM_C600920WA VMA4 SMF12 ZCF13 EAP1 UEC1 TDH3 WOR1 CDC19 HYR1 SAP10 SSA2 ENO1 CAALFM_C301260CA YWP1 RCA1
PGA1 SNF5 SMF11 ALS7 IPT1 OFI1 ZCF29 ALS9 WOR4 IMH3 VMA11 SAP9 CAP1 CZF1 DEF1 SSN3 SEF1 CPH2 SSB1 SMI1 WOR3 ACO1 NGS1 PRA1 RGT1
FBA1 HSP70 CWH41 GPM1 SOD4 ENG1 ROT2 UGA3 TCA17 SHE3 TSA1 WOR2 EFH1 ALS5 NMD5 SIR2 PHO84 CHT2 ZCF18 MSB1 CUP5 CMI1 TEF1 BCR1 AAF1
PGK1 HIS4 XOG1 CAALFM_C703880CA ADH1 ZCF1
